Organism: Arabidopsis thaliana
Source: miEAA, miRBase Family precursor

microRNAs (2):
- ath-MIR393a
- ath-MIR393b

microRNA set: MIR393
